# Collagen chain trimerization

Organism: Homo sapiens
Source: Harmonizome dataset Reactome Pathways 2024
Set type: pathway
Association: protein-pathway associations from curated pathways
Measurement: association by literature curation

Genes (44):
COL16A1, COL6A2, COL24A1, COL20A1, COL8A1, COL1A2, COL10A1, COL1A1, COL6A1, COL4A6, COL4A2, COL15A1, COL11A1, COL4A4, COL3A1, COL28A1, COL13A1, COL4A5, COL6A5, COL12A1, COL5A2, COL23A1, COL7A1, COL27A1, COL9A2,
COL25A1, COL11A2, COL2A1, COL22A1, COL21A1, COL19A1, COL8A2, COL5A1, COL5A3, COL9A3, COL6A3, COL9A1, COL4A1, COL6A6, COL18A1, COL26A1, COL14A1, COL4A3, COL17A1

Link: https://reactome.org/PathwayBrowser/#/R-HSA-8948216
